Organism: Homo sapiens
Source: Probes & Drugs

Targets (6):
- FTL (ferritin light chain): biochemical pActivity 4.45
- ALDH1A1 (aldehyde dehydrogenase 1 family member A1): biochemical pActivity 4.8
- KDM4E (lysine demethylase 4E): biochemical pActivity 4.4
- MAPT (microtubule associated protein tau): biochemical pActivity 5.8
- LMNA (lamin A/C): biochemical pActivity 5.8
- RORC (RAR related orphan receptor C): biochemical pActivity 4.75

Compound: PD243651
